Organism: Homo sapiens
Source: DisGeNET, all sources
Class: Disease or Syndrome

Score 0.3 or more (3):
- DEPDC5 (DEP domain containing 5, GATOR1 subcomplex subunit)
- NPRL3 (NPR3 like, GATOR1 complex subunit)
- NPRL2 (NPR2 like, GATOR1 complex subunit)

Score below 0.1, mostly text-mined (5):
CHRNA4, SYN3, LGI1, AKAP6, ETL2

Disease: Epilepsy, Partial, with Variable Foci
UMLS: C1858477
